# Sec61 translocon complex

Organism: Homo sapiens
Source: Gene Ontology annotations
Aspect: cellular component
Evidence codes: IBA biological aspect of ancestor; IDA direct assay; IEA electronic annotation; IPI physical interaction; NAS non-traceable author statement

A translocon complex that contains a core heterotrimer of conserved alpha, beta and gamma subunits, and may contain additional proteins (translocon-associated proteins or TRAPs); in budding yeast the core proteins are Sec61p, Sbh1p, and Sss1p. The Sec61 translocon complex functions in cotranslational and posttranslational translocation events.

Genes annotated directly (6):
- ARL6IP1 (ARL6 interacting reticulophagy regulator 1): part of, IEA
- SEC61A1 (SEC61 translocon subunit alpha 1): part of, IDA PMID:31831667; IPI PMID:40669140; IBA
- SEC61A2 (SEC61 translocon subunit alpha 2): part of, IBA
- SEC61B (SEC61 translocon subunit beta): part of, IDA PMID:31831667; IPI PMID:40669140; IEA; IBA
- SEC61G (SEC61 translocon subunit gamma): part of, IDA PMID:31831667; IPI PMID:40669140
- SSR4 (signal sequence receptor subunit 4): part of, NAS PMID:7492314; NAS PMID:9286695

Identifier: GO:0005784
Parent terms: is a translocon complex
